AUTOSOMAL DOMINANT POLYCYSTIC LIVER DISEASE
Homo sapiens, Enrichr library ClinVar 2025

Set type: genes associated with a disease
Resource: https://www.ncbi.nlm.nih.gov/clinvar/

Genes (9):
- ALG8 (ALG8 alpha-1,3-glucosyltransferase)
- ALG9 (ALG9 alpha-1,2-mannosyltransferase)
- GANAB (glucosidase II alpha subunit)
- HNF1A (HNF1 homeobox A)
- LRP5 (LDL receptor related protein 5)
- LRP6 (LDL receptor related protein 6)
- PKHD1 (PKHD1 ciliary IPT domain containing fibrocystin/polyductin)
- PRKCSH (PRKCSH beta subunit of glucosidase II)
- SEC63 (SEC63 protein translocation regulator)
